Relations of Homo sapiens KEAP1 in curated interaction databases, through Pathway Commons

KEAP1 interacts with AARSD1 (IntAct) [PMID 25036637]; ACD (BioGRID) [PMID 33961781]; ADH5 (IntAct) [PMID 34591642]; AJUBA (IntAct) [PMID 34591642]; AK4 (IntAct/BioGRID) [PMID 21900206]; ALDH5A1 (IntAct) [PMID 34591642]; AMBRA1 (BioGRID) [PMID 37689310]; AMER1 (IntAct/BioGRID) [PMID 17510365, 22215675, 24322982]; ANKS1A (BioGRID) [PMID 32296183]; APP (IntAct/BioGRID) [PMID 28514442, 33961781]; ARCN1 (IntAct/BioGRID) [PMID 19615732]; ARFGAP2 (IntAct) [PMID 34591642]; ASNS (IntAct) [PMID 34591642]; ASPA (IntAct) [PMID 25910212]; ASTN1 (IntAct/BioGRID) [PMID 31169361]; ATF5 (IntAct/BioGRID) [PMID 35044719]; ATG16L1 (BioGRID) [PMID 37689310]; ATG5 (IntAct/BioGRID) [PMID 25416956, 31515488, 32296183]; ATRAID (IntAct/BioGRID) [PMID 29792731]; BAD (IntAct/BioGRID) [PMID 21988832]; BAG3 (IntAct/BioGRID) [PMID 26496610]; BAP1 (BioGRID) [PMID 35052618]; BBS1 (BioGRID) [PMID 19615732]; BCL11B (BioGRID) [PMID 33961781]; BCL2 (BioGRID) [PMID 30126895].
KEAP1 interacts with BOD1L1 (IntAct/BioGRID) [PMID 26496610]; BPTF (BioGRID/HPRD) [PMID 15379550]; BRCA1 (BioGRID) [PMID 22331464]; BRCA2 (BIND/BioGRID) [PMID 15800615, 22331464, 28416489]; BRD7 (BioGRID) [PMID 30940648]; BTRC (IntAct/BioGRID) [PMID 19615732, 25900982, 35088844]; C2orf68 (IntAct/BioGRID) [PMID 32296183]; C6orf132 (IntAct/BioGRID) [PMID 35044719]; CACYBP (IntAct) [PMID 25036637]; CALCOCO2 (BioGRID) [PMID 33545068]; CARD10 (IntAct/BioGRID) [PMID 32296183]; CASP1 (BioGRID) [PMID 28247911]; CAT (BioGRID) [PMID 21988832]; CAV1 (BioGRID) [PMID 34079125]; CCNB1 (IntAct/BioGRID) [PMID 26496610]; CCNB1IP1 (IntAct/BioGRID) [PMID 25416956, 31515488]; CCND1 (BioGRID) [PMID 21654808]; CCNF (BioGRID) [PMID 36114006]; CDC34 (BioGRID) [PMID 29564676]; CDH1 (BioGRID) [PMID 22302998, 25468996]; CDH5 (IntAct/BioGRID) [PMID 28514442, 33961781]; CDK13 (IntAct/BioGRID) [PMID 26186194, 28514442, 33961781]; CDK20 (BioGRID) [PMID 28534518]; CDK6 (BioGRID) [PMID 28205554]; CEP131 (DIP) [PMID 24089205].
KEAP1 interacts with CEP135 (IntAct/BioGRID) [PMID 26638075, 34079125]; CEP192 (IntAct) [PMID 35709258]; CEP63 (IntAct) [PMID 35709258]; CHD6 (BioGRID) [PMID 28416489]; CHEK1 (BIND) [PMID 15665856]; CHUK (IntAct/BioGRID) [PMID 20600852, 30500824]; CIAO1 (BioGRID) [PMID 37689310]; CLEC16A (BioGRID) [PMID 36538041]; CLU (IntAct/BioGRID) [PMID 21988832]; COL1A1 (IntAct/BioGRID) [PMID 32296183]; COL2A1 (IntAct/BioGRID) [PMID 32296183]; COP1 (BioGRID) [PMID 37689310]; COPG1 (IntAct/BioGRID) [PMID 19615732]; CPEB2 (BioGRID) [PMID 22157746]; CSNK2A1 (IntAct/BioGRID) [PMID 32296183]; CTTN (BioGRID) [PMID 26602019]; CUL1 (IntAct) [PMID 30190310]; CUL2 (BioGRID) [PMID 15572695]; CUL3 (IntAct/DIP/BioGRID) [PMID 15282312, 15367669, 15572695, 15601839, 15983046, 16449638 and 35 more]; CUL4A (BioGRID) [PMID 36688959]; DCAF10 (BioGRID) [PMID 37689310]; DCAF11 (BioGRID) [PMID 37689310]; DCAF4 (BioGRID) [PMID 37689310]; DCAF6 (BioGRID) [PMID 36688959]; DDIT3 (BioGRID) [PMID 23213463].
KEAP1 interacts with DDIT4 (IntAct) [PMID 32814053]; DEPTOR (BioGRID) [PMID 35216969]; DNAJB8 (BioGRID) [PMID 33961781]; DPF1 (BioGRID) [PMID 33961781]; DPP3 (IntAct/BioGRID) [PMID 19615732, 21516116, 23382044, 24322982, 25416956, 28416489 and 3 more]; DPP9 (BioGRID) [PMID 33961781]; E2F1 (BIND) [PMID 12808131]; EAF1 (IntAct/BioGRID) [PMID 32296183]; EEA1 (IntAct/BioGRID) [PMID 29568061]; EEF2 (BioGRID) [PMID 28416489]; EGFR (BioGRID) [PMID 25628777]; EGLN1 (BioGRID) [PMID 31763849]; EGLN3 (BioGRID) [PMID 26972000]; ENC1 (BioGRID) [PMID 19424503]; EP300 (BioGRID) [PMID 32057361]; ERICH5 (IntAct/BioGRID) [PMID 32296183]; ERN2 (IntAct/BioGRID) [PMID 32707033]; ESR2 (BioGRID) [PMID 29509190]; ETF1 (IntAct/BioGRID/HPRD) [PMID 16189514, 19615732, 25416956, 29395067, 32296183]; FAM117B (IntAct/BioGRID) [PMID 23382044, 25416956, 32296183, 36719368]; FAM20C (BioGRID) [PMID 32149426]; FARP1 (IntAct) [PMID 34591642]; FBXL17 (IntAct/BioGRID) [PMID 30190310, 32814905]; FBXW11 (BioGRID) [PMID 25332235]; FBXW8 (BioGRID) [PMID 31343991].
KEAP1 interacts with FERMT3 (IntAct/BioGRID) [PMID 26496610]; FKBP5 (IntAct) [PMID 34591642]; FKBPL (IntAct) [PMID 25036637]; FYCO1 (DIP) [PMID 24089205]; GABARAP (IntAct/BioGRID) [PMID 20452972, 20562859]; GABARAPL1 (IntAct/BioGRID) [PMID 20562859]; GABARAPL2 (IntAct/BioGRID) [PMID 20562859]; GABPA (BioGRID) [PMID 17439941, 19424503, 34918396]; GAPDH (BioGRID) [PMID 31491600]; GAR1 (IntAct/BioGRID) [PMID 26496610]; GET4 (IntAct/BioGRID) [PMID 19615732]; GFUS (IntAct) [PMID 34591642]; GLRX5 (IntAct/BioGRID) [PMID 21988832]; GNB2 (BioGRID) [PMID 37689310]; GPR151 (IntAct/BioGRID) [PMID 32296183]; GPRASP2 (BioGRID) [PMID 24778252]; GRN (IntAct) [PMID 32814053]; GSK3A (BioGRID) [PMID 36779422]; GSK3B (BioGRID) [PMID 36779422]; GSPT1 (BioGRID) [PMID 35271311]; GULP1 (BioGRID) [PMID 32817372]; GYPA (IntAct/BioGRID) [PMID 25416956, 25910212, 31515488, 32296183]; HDAC1 (BioGRID) [PMID 34709266]; HIF1A (BioGRID) [PMID 34611473]; HSP90AA1 (BioGRID) [PMID 26517842, 35088844].
KEAP1 interacts with HSP90AB1 (BioGRID) [PMID 26517842]; HSPA8 (BioGRID) [PMID 32687490]; ICAM1 (IntAct/BioGRID) [PMID 32296183]; IFIH1 (IntAct/BioGRID) [PMID 32296183]; IKBKB (IntAct/BioGRID) [PMID 19818716, 20600852, 24322982, 25926686, 27387502, 30126895 and 1 more]; IKBKG (IntAct/BioGRID) [PMID 20600852, 30500824]; IL17F (BioGRID) [PMID 33961781]; IPO11 (BioGRID) [PMID 21383067]; IQCC (IntAct/BioGRID) [PMID 32296183]; IRF1 (BioGRID) [PMID 21903422]; ITGB2 (IntAct) [PMID 32814053]; KDM1A (BioGRID) [PMID 34709266]; KIF14 (BioGRID) [PMID 31586073]; KLHL12 (BioGRID) [PMID 32814905]; KLHL2 (IntAct/BioGRID) [PMID 15383316, 28514442, 30190310, 32296183, 33961781]; KLHL24 (IntAct/BioGRID) [PMID 35044719]; KLHL3 (IntAct/BioGRID) [PMID 25416956, 32296183, 33961781]; KPNA6 (BioGRID) [PMID 21383067]; LAMA1 (BioGRID) [PMID 28416489]; LAMC1 (BioGRID) [PMID 31169361]; LAMTOR5 (BioGRID) [PMID 30692632]; LINC00239 (BioGRID) [PMID 36038548]; LSM3 (IntAct/BioGRID) [PMID 25416956, 32296183]; LYRM4 (IntAct) [PMID 34591642]; MAD2L1 (IntAct/BioGRID) [PMID 19615732, 23382044, 25416956, 31515488, 32296183].
KEAP1 interacts with MAP1B (DIP) [PMID 24089205]; MAP1LC3A (IntAct/BioGRID) [PMID 20495340, 20562859, 24067654]; MAP1LC3B (IntAct/DIP/BioGRID) [PMID 20173742, 20562859, 24089205, 33545068]; MAPK8IP1 (BioGRID) [PMID 33961781]; MAPKBP1 (IntAct/BioGRID) [PMID 25416956]; MAX (BIND) [PMID 12808131]; MAZ (IntAct/BioGRID) [PMID 19615732]; MCC (IntAct/BioGRID) [PMID 35044719]; MCM2 (BioGRID) [PMID 27621311]; MCM3 (BioGRID) [PMID 23382044, 24322982, 27621311, 28416489, 30108253, 30126895]; MCMBP (IntAct/BioGRID) [PMID 19615732, 25036637, 27621311, 32296183]; MDC1 (BIND) [PMID 16186822]; MED4 (IntAct/BioGRID) [PMID 25281560]; MLST8 (BioGRID) [PMID 26186194]; MYC (BIND) [PMID 12808131]; MYH7 (IntAct/BioGRID) [PMID 26496610]; MYO7A (BioGRID/HPRD) [PMID 11921171]; NAA40 (BioGRID) [PMID 33916271]; NAF1 (IntAct/BioGRID) [PMID 26496610]; NBR1 (BioGRID) [PMID 30126895, 33545068]; NCF1 (BioGRID) [PMID 36163178]; NEIL2 (BioGRID) [PMID 20534351]; NES (BioGRID) [PMID 31695040]; NEU2 (IntAct/BioGRID) [PMID 26186194, 28514442, 33961781]; NFE2L1 (IntAct/BioGRID) [PMID 16687406, 21262351, 21988832, 29255090, 30126895, 35044719 and 1 more].
KEAP1 interacts with NFE2L2 (IntAct/DIP/BioGRID/HPRD) [PMID 11439354, 11909699, 12145307, 14517290, 14585973, 15475350 and 103 more]; NHLRC2 (BioGRID) [PMID 31594818]; NIBAN2 (IntAct/BioGRID) [PMID 19615732, 28416489, 31262713]; NIPSNAP2 (IntAct/BioGRID) [PMID 19615732]; NOS3 (BioGRID) [PMID 31491600]; NPM1 (BioGRID) [PMID 23402259]; NQO1 (IntAct) [PMID 34591642]; NR2C2 (BioGRID) [PMID 30463901]; NR4A1 (BioGRID) [PMID 33087562]; NTAQ1 (IntAct/BioGRID) [PMID 32296183]; NUCB1 (IntAct) [PMID 34591642]; NUDCD3 (IntAct) [PMID 25036637]; NUDT4 (IntAct/BioGRID) [PMID 25416956]; NUP50 (IntAct/BioGRID) [PMID 32296183]; ODF2 (IntAct) [PMID 35709258]; OFD1 (DIP) [PMID 24089205]; OPTN (BioGRID) [PMID 31723608]; OSBPL10 (IntAct/BioGRID) [PMID 19615732]; OTUD1 (BioGRID) [PMID 35941131, 36357400]; OXR1 (IntAct/BioGRID) [PMID 25416956]; P3H3 (IntAct/BioGRID) [PMID 28514442, 33961781]; PAK1 (IntAct/BioGRID) [PMID 35044719]; PAK2 (IntAct) [PMID 35044719]; PALB2 (IntAct/DIP/BioGRID) [PMID 22331464, 25016020, 26649820, 28398198, 28416489, 30126895 and 4 more]; PAQR3 (BioGRID) [PMID 27212020].
KEAP1 interacts with PAQR4 (BioGRID) [PMID 32206121]; PCM1 (DIP) [PMID 24089205]; PDCD6IP (IntAct/BioGRID) [PMID 21988832]; PFAS (IntAct/BioGRID) [PMID 19615732]; PGAM5 (IntAct/BioGRID) [PMID 17046835, 18387606, 19615732, 28416489, 30126895, 34591642]; PGD (IntAct) [PMID 34591642]; PHF21A (BioGRID) [PMID 34709266]; PIDD1 (IntAct/BioGRID) [PMID 21988832, 31455821]; PIK3C3 (BioGRID) [PMID 30126895]; PLEC (IntAct/BioGRID) [PMID 35044719]; POLR2F (IntAct/BioGRID) [PMID 26496610]; POLR3E (IntAct/BioGRID) [PMID 26496610]; PPP1R13L (BioGRID) [PMID 29033244, 32828017]; PPP1R15A (IntAct) [PMID 29109149]; PRKAG1 (IntAct/BioGRID) [PMID 25416956, 32296183]; PRKCE (IntAct/BioGRID) [PMID 31980649]; PRKCI (IntAct/BioGRID) [PMID 31980649]; PRKCZ (IntAct/BioGRID) [PMID 29491746, 31980649]; PRKN (BioGRID) [PMID 35509820]; PRMT1 (BioGRID) [PMID 34728620]; PSAT1 (IntAct) [PMID 34591642]; PSMD10 (BioGRID) [PMID 27091842]; PSMD2 (BioGRID) [PMID 30126895]; PSMD4 (BioGRID) [PMID 30126895]; PTGES3L-AARSD1 (IntAct) [PMID 25036637].
KEAP1 interacts with PTMA (IntAct/BioGRID) [PMID 23318954, 25416956, 25582950, 32296183, 35271311]; PTPRZ1 (IntAct) [PMID 34591642]; PTTG1 (IntAct/BioGRID) [PMID 35044719]; PYHIN1 (BioGRID) [PMID 28077445]; RAD51 (BioGRID) [PMID 22331464]; RAF1 (IntAct/BioGRID) [PMID 28205554, 31980649, 36244648]; RARA (BioGRID) [PMID 23402259]; RB1 (BioGRID) [PMID 36163178]; RBBP7 (BioGRID) [PMID 37689310]; RBM45 (IntAct/BioGRID) [PMID 19615732, 25939382]; RBX1 (BioGRID) [PMID 15572695, 15983046, 16449638, 20027226, 20421418, 22558124 and 1 more]; RCOR1 (BioGRID) [PMID 34709266]; RECK (BioGRID) [PMID 25416956, 32296183]; RELA (IntAct/BioGRID) [PMID 21262351, 21988832]; REST (IntAct) [PMID 34591642]; RIGI (BioGRID) [PMID 32513696]; SARS2 (IntAct) [PMID 34591642]; SASS6 (IntAct/BioGRID) [PMID 19615732]; SEC16A (IntAct) [PMID 34591642]; SESN1 (IntAct/BioGRID) [PMID 23274085]; SESN2 (IntAct/BioGRID) [PMID 23274085]; SGCE (IntAct/BioGRID) [PMID 35044719]; SKP1 (IntAct) [PMID 30190310]; SLK (IntAct/BioGRID) [PMID 19615732, 23382044, 24322982]; SLX4 (IntAct/BioGRID) [PMID 19596235, 31495888].
KEAP1 interacts with SMARCD1 (IntAct/BioGRID) [PMID 32296183]; SNRNP40 (BioGRID) [PMID 37689310]; SNRPN (IntAct/BioGRID) [PMID 21988832]; SOX9 (BioGRID) [PMID 33173725]; SP1 (BioGRID) [PMID 33895141]; SPRED1 (IntAct) [PMID 32814053]; SQSTM1 (IntAct/DIP/BioGRID) [PMID 19615732, 20173742, 20378532, 20421418, 20452972, 20495340 and 37 more]; SSH3 (BioGRID) [PMID 27432908]; STAP2 (IntAct/BioGRID) [PMID 32296183]; STAU1 (BioGRID) [PMID 36232890]; STK3 (BioGRID) [PMID 30765703]; STK4 (BioGRID) [PMID 30765703]; SUGT1 (IntAct) [PMID 25036637]; SYNE4 (IntAct/BioGRID) [PMID 26186194, 28514442]; SYVN1 (BioGRID) [PMID 36163178]; TAF1 (BIND/BioGRID) [PMID 12808131, 31753913]; TAX1BP1 (BioGRID) [PMID 33545068]; TBC1D7 (IntAct/BioGRID) [PMID 32296183]; TENT5A (BIND/IntAct/BioGRID/HPRD) [PMID 15231748]; TERF1 (IntAct/BioGRID) [PMID 21044950]; TET2 (BioGRID) [PMID 30404004]; TLE2 (BioGRID) [PMID 37689310]; TMEM160 (IntAct/BioGRID) [PMID 19615732]; TNFRSF6B (BioGRID) [PMID 33961781]; TOLLIP (BioGRID) [PMID 33545068].
KEAP1 interacts with TRERF1 (IntAct/BioGRID) [PMID 35044719]; TRIM15 (BioGRID) [PMID 25450970]; TRIM28 (BioGRID) [PMID 29955894]; TRIM37 (BioGRID) [PMID 28416489, 32916597]; TRIM67 (BioGRID) [PMID 36215168]; TSC22D2 (BioGRID) [PMID 23382044]; TSC22D4 (IntAct/BioGRID) [PMID 19615732, 21988832, 23382044, 26186194, 33961781]; TSPAN5 (BioGRID) [PMID 33961781]; TTLL12 (IntAct) [PMID 34591642]; TUBG1 (IntAct/BioGRID) [PMID 26496610]; UBC (IntAct/BioGRID) [PMID 25505069, 25742418, 26496610, 28190767]; UBE2A (BioGRID) [PMID 28031328]; UBE2D1 (BioGRID) [PMID 33173725]; ULK1 (BioGRID) [PMID 30907226]; URI1 (BioGRID) [PMID 31541481]; USP11 (IntAct/BioGRID) [PMID 19615732]; USP15 (BioGRID) [PMID 23727018]; USP17L2 (BioGRID) [PMID 30778200]; USP7 (BioGRID) [PMID 35947662]; VCP (BioGRID) [PMID 30126895]; VWA8 (IntAct/BioGRID) [PMID 19615732]; WDR1 (BioGRID) [PMID 23382044]; WDR82 (BioGRID) [PMID 37689310]; WDR83 (IntAct/BioGRID) [PMID 25416956, 31515488, 32296183]; WDTC1 (BioGRID) [PMID 37689310].
KEAP1 interacts with WFS1 (IntAct) [PMID 32814053]; WHRN (IntAct/BioGRID) [PMID 32296183]; XPO1 (BioGRID) [PMID 26673895]; ZC3H18 (IntAct/BioGRID) [PMID 28514442, 33961781]; ZNF121 (IntAct/BioGRID) [PMID 32296183]; ZNF213 (BioGRID) [PMID 33961781]; ZRANB1 (IntAct/BioGRID) [PMID 19615732]; ZSCAN32 (IntAct/BioGRID) [PMID 25416956].
KEAP1 is in a complex with CUL3 (IntAct/CORUM) [PMID 14681455, 15601839, 15983046, 24959344, 29249570, 35580799]; NFE2L2 (CORUM) [PMID 18387606]; PGAM5 (CORUM) [PMID 18387606]; RBX1 (IntAct/CORUM) [PMID 14681455, 15601839, 15983046, 24959344, 29249570, 35580799].